# UDP-glucuronate decarboxylase activity (GO:0048040)

Organism: Homo sapiens
Source: miEAA, GO Annotations indirect mature

microRNAs (7):
hsa-miR-17-5p, hsa-miR-375-3p, hsa-miR-519d-3p, hsa-miR-106b-5p, hsa-miR-93-5p, hsa-miR-20a-5p, hsa-miR-20b-5p
